Disease: immunodeficiency 95
Species: Xenopus laevis
Database: Alliance of Genome Resources disease annotations
Description: A primary immunodeficiency disease that is characterized by the onset of recurrent and severe viral respiratory infections in infancy or early childhood and that has material basis in homozygous loss-of-function mutation in the IFIH1 gene on chromosome 2q24.
Identifier: DOID:0061065
Synonyms: IMD95
Parent terms: is a autosomal recessive disease; is a primary immunodeficiency disease
Evidence codes: IEA electronic annotation

Associated genes (1):
- ifih1.L (interferon induced, with helicase C domain 1 L homeolog): implicated via orthology, IEA based on IFIH1 (Hsa)
